Organism: Drosophila melanogaster
Source: Gene Ontology annotations
Aspect: molecular function
Evidence codes: IBA biological aspect of ancestor; IDA direct assay; IEA electronic annotation; IGI genetic interaction; IKR key residues; IMP mutant phenotype; IPI physical interaction; ISM sequence model; ISS sequence or structural similarity; NAS non-traceable author statement; TAS traceable author statement

Genes annotated directly (44):
- ArfGAP1: enables, IGI with Arf1 PMID:24707047; IEA; IBA; ISM PMID:12618308
- ArfGAP3: enables, IEA; ISM PMID:12618308
- Asap (ArfGAP with SH3 domain, ankyrin repeat and PH domain): enables, IEA; IBA; ISM PMID:12618308
- BHD (Birt-Hogg-Dube): contributes to, IBA | enables, IEA
- CenB1A (Centaurin beta 1A): enables, IEA; IBA; ISM PMID:12618308
- CenG1A (Centaurin gamma 1A): enables, IMP PMID:24845618; IEA; IBA; ISM PMID:12618308
- CG16896 (uncharacterized protein): enables, ISS
- CG34408 (uncharacterized protein): enables, IEA; IBA
- CG7742 (uncharacterized protein): enables, ISS
- CG8243 (uncharacterized protein): enables, IEA; IBA; ISM PMID:12618308
- conu (conundrum): enables, IDA PMID:23468526; IBA
- cv-c (crossveinless c): enables, IGI with Rac1, Rac2, Rho1 PMID:15843408; IMP PMID:17021037; IBA; IEA
- Dhit (Double hit): enables, IDA PMID:24560274; IBA
- drongo (drongo): enables, IEA; ISM PMID:12618308
- Evi5 (Ecotropic viral integration site 5): enables, IDA PMID:22778279; IPI with Rab11 PMID:22778279; IBA; IEA
- gig (gigas): enables, IDA PMID:12771962; IEA; IBA
- Git (G protein-coupled receptor kinase interacting ArfGAP): enables, IEA; IBA; ISM PMID:12618308
- Graf: enables, IMP (happens during cellularization) PMID:33835025; IEA; IBA; ISM
- Iml1 (Increased minichromosome loss 1): enables, IEA; ISS
- loco (locomotion defects): enables, IDA PMID:15937221; IEA; IBA
- Nf1 (Neurofibromin 1): enables, IDA PMID:9115203; IBA; IEA
- norpA (no receptor potential A): enables, IMP (part of phospholipase C-activating opsin-mediated signaling pathway) PMID:18184564
- Nprl2 (Nitrogen permease regulator-like 2): contributes to, IBA
- Orc6 (Origin recognition complex subunit 6): enables, IDA (has input pnut) PMID:18987337
- PlexA (Plexin A): enables, IDA PMID:22500634
- Rab3GAP1: enables, IEA; ISS; IBA; ISS PMID:12618308
- RacGAP84C: enables, IDA PMID:11468292; IBA
- RanGAP: enables, IDA PMID:11702947; IEA; IBA
- RapGAP1: enables, IMP PMID:15723799; IDA PMID:9356476; IEA; IBA
- RhoGAP100F: enables, ISS; IBA; ISM; IEA
- RhoGAP15B: enables, IEA; ISS; ISM PMID:12618308
- RhoGAP18B: enables, IDA PMID:17018286; IBA; IEA
- RhoGAP1A: enables, IEA; IBA
- RhoGAP68F: enables, IDA PMID:16609869; IDA PMID:22110359; IBA; IEA
- RhoGAP71E: enables, IMP PMID:27551058; ISS; IBA; IEA
- RhoGAP92B: enables, IDA PMID:21041451; IEA; IBA
- RhoGAP93B: enables, IDA PMID:15342493; TAS; ISS; IBA; 1 more
- RhoGAPp190: enables, IGI with Rho1 PMID:11672527; IBA; IEA
- Rlip (Ral interacting protein): enables, IEA; ISS
- sky (skywalker): enables, IMP PMID:21458671; ISS
- Tbc1d22 (TBC1 domain family member 22): enables, IDA (has input Rab40) PMID:34469730; ISS; IBA
- TBC1D23 (TBC1 domain family member 23): enables, ISS
- Tsc1 (Tsc1): enables, IDA PMID:12771962
- vap (vacuolar peduncle): enables, IDA PMID:10022880; IBA

Genes annotated directly: enables, IBA (10):
blow, CG10068, CG12241, CG3703, CG42450, l(2)gl, RasGAP1, raskol, RSG7, Tomosyn

Genes annotated directly: enables, IEA (4):
- pbl (pebble)
- Rabex-5 (Rabaptin-5-associated exchange factor for Rab5)
- CG8197 (uncharacterized protein)
- Rbpn-5 (Rabaptin-5)

Genes annotated directly: enables, ISS; IBA (15):
CG4041, CG42795, CG5916, CG8155, GAPcenA, GAPsec, plx, RN-tre, Sec23, Tbc1d15-17, TBC1D16, TBC1D5, TBC1d7, Tbc1d8-9, wkd

Genes annotated directly: enables, IEA; ISS; IBA (7):
CG1695, CG17883, CG5521, RhoGAP5A, rsh, tbc, Tbcd

Genes annotated directly: enables, ISS; IBA; IEA (6):
- CdGAPr
- RhoGAP102A
- RhoGAP16F
- RhoGAP19D
- RhoGAP54D
- tum (tumbleweed)

Shown not to apply (1):
- Ocrl (Oculocerebrorenal syndrome of Lowe): enables, IKR PMID:21658948

Complexes and other annotated entities (1):
- TSC1-TSC2 complex: enables, NAS PMID:11390358

GO term: GTPase activator activity
Binds to and increases the activity of a GTPase, an enzyme that catalyzes the hydrolysis of GTP.
Identifier: GO:0005096
Synonyms: GAP activity
Parent terms: is a enzyme activator activity; is a GTPase regulator activity
